GO term: steroid dehydrogenase activity
Species: Schizosaccharomyces pombe
Database: Gene Ontology annotations
Description: Catalysis of an oxidation-reduction (redox) reaction in which one substrate is a sterol derivative.
Identifier: GO:0016229
Parent terms: is a oxidoreductase activity
Child terms with annotated genes: steroid dehydrogenase activity, acting on the CH-OH group of donors, NAD or NADP as acceptor (2); steroid dehydrogenase activity, acting on the CH-CH group of donors (1)
Aspect: molecular function
Evidence codes: ISM sequence model

Genes annotated directly (1):
- SPOM_SPCC594.04C (steroid oxidoreductase superfamily protein): enables, ISM

Further genes annotated to more specific terms (3):
SPOM_SPAC9.08C, erg26, erg27
